DNAJC27 (Homo sapiens): relations recorded in curated interaction databases

DNAJC27 interacts with ACP1 (BioGRID) [PMID 33957083]; ANP32B (BioGRID) [PMID 33957083]; CAPRIN1 (BioGRID) [PMID 33957083]; DNMT1 (BioGRID) [PMID 33957083]; FAIM (BioGRID) [PMID 33961781]; FAM184A (BioGRID) [PMID 33957083, 33961781]; FAM184B (BioGRID) [PMID 33957083]; FKBP5 (BioGRID) [PMID 33957083]; GRPEL1 (BioGRID) [PMID 33957083]; HDGFL2 (BioGRID) [PMID 33957083]; KLHL36 (BioGRID) [PMID 33961781]; LRRC61 (BioGRID) [PMID 33961781]; METAP2 (BioGRID) [PMID 33961781]; TFCP2 (IntAct/BioGRID) [PMID 25416956, 32296183, 33957083].